Organism: Homo sapiens
Source: CellMarker 2.0
Tissue: Liver
Condition: Hepatocellular Cancer

Marker genes (1):
- CD8A (CD8 subunit alpha): reported as CD8; experiment (PMID 32002283)

Cell type: Cytotoxic T cell, Liver, Hepatocellular Cancer
Cell Ontology: CL:0000910
Papers: A classification based on tumor budding and immune score for patients with hepatocellular carcinoma. Oncoimmunology 2020 (PMID 32002283)
